Organism: Homo sapiens
Source: miEAA, GO Annotations indirect mature

microRNAs (205):
hsa-let-7d-5p, hsa-miR-101-3p, hsa-miR-103a-3p, hsa-miR-106a-3p, hsa-miR-106a-5p, hsa-miR-106b-3p, hsa-miR-106b-5p, hsa-miR-10a-5p, hsa-miR-10b-3p, hsa-miR-122b-3p, hsa-miR-1234-3p, hsa-miR-124-3p, hsa-miR-1245b-5p, hsa-miR-1262, hsa-miR-1266-5p, hsa-miR-1277-5p, hsa-miR-1278, hsa-miR-128-3p, hsa-miR-129-5p, hsa-miR-1295b-3p, hsa-miR-1305, hsa-miR-137-3p, hsa-miR-141-3p, hsa-miR-142-3p, hsa-miR-148a-5p,
hsa-miR-16-2-3p, hsa-miR-17-5p, hsa-miR-181a-5p, hsa-miR-181b-5p, hsa-miR-181c-5p, hsa-miR-181d-5p, hsa-miR-186-5p, hsa-miR-190a-3p, hsa-miR-191-3p, hsa-miR-1910-3p, hsa-miR-192-5p, hsa-miR-195-3p, hsa-miR-196b-3p, hsa-miR-202-5p, hsa-miR-20a-5p, hsa-miR-20b-5p, hsa-miR-21-3p, hsa-miR-21-5p, hsa-miR-215-5p, hsa-miR-218-5p, hsa-miR-2276-5p, hsa-miR-2392, hsa-miR-25-3p, hsa-miR-2682-5p, hsa-miR-299-3p,
hsa-miR-299-5p, hsa-miR-302a-3p, hsa-miR-302b-3p, hsa-miR-302c-3p, hsa-miR-302d-3p, hsa-miR-302e, hsa-miR-302f, hsa-miR-30a-5p, hsa-miR-30b-5p, hsa-miR-30c-5p, hsa-miR-30d-5p, hsa-miR-30e-5p, hsa-miR-3121-3p, hsa-miR-3134, hsa-miR-3142, hsa-miR-3163, hsa-miR-3168, hsa-miR-32-5p, hsa-miR-3200-5p, hsa-miR-3201, hsa-miR-328-5p, hsa-miR-337-3p, hsa-miR-340-5p, hsa-miR-34b-5p, hsa-miR-3613-3p,
hsa-miR-3622b-5p, hsa-miR-363-3p, hsa-miR-367-3p, hsa-miR-3685, hsa-miR-371a-5p, hsa-miR-371b-5p, hsa-miR-372-3p, hsa-miR-372-5p, hsa-miR-373-3p, hsa-miR-373-5p, hsa-miR-375-3p, hsa-miR-380-3p, hsa-miR-383-3p, hsa-miR-384, hsa-miR-3907, hsa-miR-3916, hsa-miR-3924, hsa-miR-3941, hsa-miR-410-3p, hsa-miR-411-5p, hsa-miR-423-3p, hsa-miR-4317, hsa-miR-4318, hsa-miR-4423-3p, hsa-miR-4424,
hsa-miR-4438, hsa-miR-4476, hsa-miR-449c-5p, hsa-miR-4504, hsa-miR-4518, hsa-miR-4635, hsa-miR-4639-5p, hsa-miR-4641, hsa-miR-4642, hsa-miR-4668-5p, hsa-miR-4682, hsa-miR-4701-3p, hsa-miR-4715-5p, hsa-miR-4719, hsa-miR-4731-5p, hsa-miR-4735-5p, hsa-miR-4755-5p, hsa-miR-4768-5p, hsa-miR-4775, hsa-miR-4789-3p, hsa-miR-4791, hsa-miR-488-5p, hsa-miR-5006-3p, hsa-miR-5011-5p, hsa-miR-5089-5p,
hsa-miR-510-3p, hsa-miR-510-5p, hsa-miR-512-3p, hsa-miR-513c-5p, hsa-miR-514b-5p, hsa-miR-519d-3p, hsa-miR-519d-5p, hsa-miR-520a-3p, hsa-miR-520b-3p, hsa-miR-520c-3p, hsa-miR-520d-3p, hsa-miR-520e-3p, hsa-miR-520g-3p, hsa-miR-520h, hsa-miR-526b-3p, hsa-miR-526b-5p, hsa-miR-542-3p, hsa-miR-548ae-3p, hsa-miR-548ah-3p, hsa-miR-548aj-3p, hsa-miR-548am-3p, hsa-miR-548aq-3p, hsa-miR-548c-3p, hsa-miR-548j-3p, hsa-miR-548x-3p,
hsa-miR-5589-5p, hsa-miR-570-3p, hsa-miR-578, hsa-miR-582-5p, hsa-miR-590-3p, hsa-miR-603, hsa-miR-607, hsa-miR-6074, hsa-miR-6083, hsa-miR-616-5p, hsa-miR-619-5p, hsa-miR-625-3p, hsa-miR-625-5p, hsa-miR-629-5p, hsa-miR-642a-3p, hsa-miR-642a-5p, hsa-miR-642b-3p, hsa-miR-643, hsa-miR-6504-3p, hsa-miR-6506-5p, hsa-miR-6511a-5p, hsa-miR-6516-3p, hsa-miR-6736-5p, hsa-miR-6748-5p, hsa-miR-6759-3p,
hsa-miR-6759-5p, hsa-miR-6776-3p, hsa-miR-6792-5p, hsa-miR-6793-5p, hsa-miR-6795-5p, hsa-miR-6807-5p, hsa-miR-6808-5p, hsa-miR-6822-3p, hsa-miR-6823-5p, hsa-miR-6833-3p, hsa-miR-6839-3p, hsa-miR-6872-3p, hsa-miR-6873-3p, hsa-miR-6876-5p, hsa-miR-6885-3p, hsa-miR-6885-5p, hsa-miR-6887-5p, hsa-miR-6892-3p, hsa-miR-6893-5p, hsa-miR-7107-5p, hsa-miR-7109-5p, hsa-miR-7151-3p, hsa-miR-769-3p, hsa-miR-8066, hsa-miR-8485,
hsa-miR-92a-3p, hsa-miR-92b-3p, hsa-miR-93-5p, hsa-miR-940, hsa-miR-96-5p

microRNA set: positive regulation of 3'-UTR-mediated mRNA stabilization (GO:1905870)
